Cell type: DLNP_91, allen brain
Species: Homo sapiens
Database: Human Reference Atlas ASCT+B tables
Located in: gray matter of forebrain
Organ: allen brain
References: Siletti, Kimberly et al. 2022. "Transcriptomic diversity of cell types across the adult human brain." bioRxiv. https://doi.org/10.1101/2022.10.12.511898; https://doi.org/10.1101/2022.10.12.511898

Gene markers (4):
- CTC-535M15.2
- CTC-340A15.2
- CD200R1L (CD200 receptor 1 like)
- TRIM22 (tripartite motif containing 22)
